GO term: positive regulation of RNA metabolic process
Species: Rattus norvegicus
Database: Gene Ontology annotations
Description: Any process that activates or increases the frequency, rate or extent of the chemical reactions and pathways involving RNA.
Identifier: GO:0051254
Synonyms: positive regulation of RNA metabolism; up regulation of RNA metabolic process; up-regulation of RNA metabolic process; upregulation of RNA metabolic process
Parent terms: is a positive regulation of macromolecule metabolic process; is a regulation of RNA metabolic process
Regulates: positively regulates RNA metabolic process
Child terms with annotated genes: positive regulation of mitochondrial RNA catabolic process (3); RNA destabilization (176); positive regulation of RNA biosynthetic process (1694); positive regulation of mRNA metabolic process (213); positive regulation of tRNA metabolic process (1); positive regulation of rRNA processing (10); positive regulation of miRNA metabolic process (66)
Aspect: biological process
Further genes annotated only to more specific terms: 1903
Evidence codes: IEA electronic annotation

Genes annotated directly (1):
- Ttc5 (tetratricopeptide repeat domain 5): involved in, IEA
